Mastigamoeba balamuthi: curated Gene Ontology annotations
Source: UniProt-GOA
Evidence codes: IDA direct assay

mitochondrion (cellular component, GO:0005739)
- HydE (Radical SAM core domain-containing protein): part of, IDA PMID:23589868
